Organism: Homo sapiens
Source: Enrichr library DSigDB
Set type: genes related to a drug: targets, kinase assay hits, perturbation signatures and literature links
Resource: http://tanlab.ucdenver.edu/DSigDB/DSigDBv1.0/

Genes (15):
PLIN2 KAT2A MYC PPARD YWHAE AKT1 HPGD VDR CYP3A4 PARP1 NR1I2 NOS3 NFE2L2 ANGPTL4 PPARG

Gene list: GW0742 CTD 00004254
